Organism: Homo sapiens
Source: Probes & Drugs

Targets (4):
- MAPT (microtubule associated protein tau): biochemical pActivity 4.8
- THRB (thyroid hormone receptor beta): biochemical pActivity 7.9
- TP53 (tumor protein p53): biochemical pActivity 5.0
- SMN1 (survival of motor neuron 1, telomeric): biochemical pActivity 4.45

Compound: PD230076
